microRNA set: regulation of protein homodimerization activity
Species: Homo sapiens
Database: miEAA, miRPathDB GO Biological process mature

microRNAs (5):
hsa-miR-448, hsa-miR-184, hsa-miR-34a-5p, hsa-miR-92a-3p, hsa-miR-376c-3p
